# PRKX human kinase ARCHS4 coexpression

Organism: Homo sapiens
Source: Enrichr library ARCHS4 Kinases Coexp
Set type: genes whose expression correlates most with the named gene across public RNA-seq samples
Resource: http://amp.pharm.mssm.edu/archs4

Genes (299):
ACAP1, ADA2, ADCY7, AKAP13, AKNA, ANGEL2, ANKRD13D, ANKRD44, APOBEC3D, APOBEC3G, APOL6, ARFGEF1, ARHGAP25, ARHGAP30, ARHGAP45, ARHGAP9, ARHGEF1, ARID1A, ARID3B, ATM, ATP6V0A2, ATXN7, AUH, BACH2, BCL11B,
BICDL1, BTN3A1, C13orf42, C2CD2, C2orf81, CARD11, CARMIL2, CCDC69, CCDC88B, CCDC88C, CD247, CD28, CD37, CD3E, CD48, CD5, CD53, CD6, CD84, CDC42SE1, CFLAR, CGAS, CIITA, CLEC2D, CNOT6L,
CRLF3, CTB-133G6.1, CTB-159G17.4, CTC-539A10.7, CTD-2207O23.3, CXCR5, CYLD, CYP11A1, CYTH1, CYTIP, DDX17, DDX6, DENND1C, DENND2D, DENND4B, DGKA, DGKD, DHCR24, DOCK10, DOCK11, DOCK2, DOCK8, DPPA4, DPYSL3, DUXAP7,
EMB, EP300, EPHA1, ETS1, EVL, FAM78A, FGD2, FKBP5, FLT3LG, FMNL1, FNBP1, FOXH1, FOXN3, GBP2, GBP4, GIMAP2, GIMAP4, GNPTAB, GPR174, GPRIN3, GRAMD1B, GRK6, GTF2IP1, GVINP1, HAPLN3,
HCLS1, HELB, HERC2P4, HIF1A, HNRNPU, HSD11B1, HSD3B2, ICOS, IFT46, IKZF1, IKZF3, IL10RA, IL12RB1, IL18RAP, IL27RA, IL2RB, IL7R, INPP5D, INTS15, IRAK3, IRF1, ITGA4, ITGAL, ITK, ITSN2,
JAK3, JARID2, KAT6A, KCNAB3, KCNN1, KDM2B, KDM7A, KIR3DX1, KLF13, KLHL6, KLRD1, LAIR1, LCP1, LCP2, LIN28A, LRRC37BP1, LRRFIP1, LY75, MAP3K1, MAP4K1, MATK, MDM4, MEFV, MGC2752, MNT,
MPV17L, MRO, MYO1G, NCKAP1L, NFATC3, NKAIN1, NLRC3, NLRC5, NLRP1, NLRP12, NSD1, P2RY10, P2RY8, PARP15, PARP1P1, PARP8, PARVG, PCNX1, PCSK7, PDE7A, PDHB, PHC1, PHC1P1, PIK3CD, PIK3IP1,
PKHD1L1, PLAC8, PLCB2, PLEKHA2, PLEKHG2, PRAM1, PRDM14, PRF1, PRKCH, PRKRIP1, PRR14L, PRRC2C, PRSS40A, PSD4, PTPRC, RASAL3, RASGRP1, RASGRP2, RASSF5, RBL2, RCSD1, RESF1, RHOU, RIPOR2, RNF125,
RNF166, RNF213, RNF44, RP11-252A24.2, RP11-467I20.3, RP11-483K5.2, RP11-488L18.4, RP11-550C4.4, RP11-58E21.1, RP11-592N21.1, RP11-686D22.10, RPL27AP5, RPL3P5, RPS12P5, RRN3P2, RUNX3, S1PR5, SAMHD1, SAXO6, SCARB1, SCIMP, SCML4, SEMA4D, SEPTIN1, SEPTIN6,
SFI1, SFXN2, SGK3, SH3BP2, SIDT1, SLA, SLA2, SLC12A6, SLC25A45, SLC47A1, SLC52A1, SLC6A6, SLFN12L, SLFN13, SLFN5, SMARCA1, SMARCC1, SNX20, SP100, SP110, SP140, SPN, STK10, STK17B, STK4,
SUN2, SYNE3, SYNRG, SYTL1, TAB3, TBC1D10C, TCF20, TCF7, TCP11L2, TEC, TEX11, TFAM, TFAMP1, TMC6, TMC8, TMCC1, TMEM63A, TNFRSF13C, TRABD2A, TRAF3IP3, TRAF5, TRAV23DV6, TRIM71, TRIML2, TSPAN14,
TSSC2, TTC39B, USF3, UTRN, VRTN, WIPF1, ZAP70, ZBTB24, ZBTB8A, ZBTB8B, ZC3H12D, ZNF101, ZNF264, ZNF276, ZNF506, ZNF561, ZNF589, ZNF609, ZNF677, ZNF766, ZNF8, ZNF843, ZNF850, ZNF90
